meiotic DNA integrity checkpoint signaling
Mus musculus, Gene Ontology annotations

A signal transduction process that controls cell cycle progression in response to changes in DNA structure by monitoring the integrity of the DNA during meiosis. The DNA integrity checkpoint begins with detection of DNA damage, defects in DNA structure or DNA replication, and ends with signal transduction.

Identifier: GO:0044778
Synonyms: meiotic DNA integrity checkpoint
Parent terms: is a DNA integrity checkpoint signaling; is a meiotic cell cycle checkpoint signaling
Aspect: biological process
Evidence codes: IBA biological aspect of ancestor

Genes annotated directly (2):
- Hus1 (HUS1 checkpoint clamp component): involved in, IBA
- Hus1b (HUS1 checkpoint clamp component B): involved in, IBA
